Organism: Mus musculus
Source: Gene Ontology annotations
Aspect: molecular function
Evidence codes: IEA electronic annotation; ISO sequence orthology; ISS sequence or structural similarity

Genes annotated directly (1):
- Coq6 (coenzyme Q6 monooxygenase): enables, IEA; ISS; ISO

GO term: 4-hydroxy-3-all-trans-polyprenylbenzoate oxygenase activity
Catalysis of the reaction: 4-hydroxy-3-all-trans-polyprenylbenzoate + 2 H+ + O2 + 2 reduced [2Fe-2S]-[ferredoxin] = 3,4-dihydroxy-5-all-trans-polyprenylbenzoate + H2O + 2 oxidized [2Fe-2S]-[ferredoxin].
Identifier: GO:0106364
Parent terms: is a oxidoreductase activity, acting on paired donors, with incorporation or reduction of molecular oxygen, reduced iron-sulfur protein as one donor, and incorporation of one atom of oxygen
